Gene list: PMC5428490 F2
Species: Homo sapiens
Database: Enrichr library PFOCR Pathways 2023
Study: PMC5428490
Set type: genes read from a pathway figure of a published paper
Resource: https://pfocr.wikipathways.org/

Genes (11):
FAS PIGQ PCX DGAT1 GPT2 GAPDH GAPDH-PS15 PC LPA GPI PPT1
